# TG(16:0/20:4(5Z,8Z,11Z,14Z)/20:3n6)

Organism: Homo sapiens
Source: Harmonizome dataset HMDB Metabolites of Enzymes
Set type: metabolite
Association: protein-metabolite associations by manual literature curation
Measurement: association by literature curation

Genes (34):
- CD36 (CD36 molecule (CD36 blood group))
- LPL (lipoprotein lipase)
- DGAT1 (diacylglycerol O-acyltransferase 1)
- CEL (carboxyl ester lipase)
- APOE (apolipoprotein E)
- APOC3 (apolipoprotein C3)
- MGLL (monoglyceride lipase)
- CPT1A (carnitine palmitoyltransferase 1A)
- PNPLA4 (patatin like domain 4, phospholipase and triacylglycerol lipase)
- PNPLA3 (patatin like domain 3, 1-acylglycerol-3-phosphate O-acyltransferase)
- CPT2 (carnitine palmitoyltransferase 2)
- LIPA (lipase A, lysosomal acid type)
- LIPE (lipase E, hormone sensitive type)
- MTTP (microsomal triglyceride transfer protein)
- CETP (cholesteryl ester transfer protein)
- MOGAT1 (monoacylglycerol O-acyltransferase 1)
- PNLIPRP1 (pancreatic lipase related protein 1)
- LIPC (lipase C, hepatic type)
- P4HB (prolyl 4-hydroxylase subunit beta)
- PLB1 (phospholipase B1)
- MOGAT2 (monoacylglycerol O-acyltransferase 2)
- APOA5 (apolipoprotein A5)
- LIPG (lipase G, endothelial type)
- PNLIPRP2 (pancreatic lipase related protein 2 (gene/pseudogene))
- PNLIP (pancreatic lipase)
- CES1 (carboxylesterase 1)
- DGAT2 (diacylglycerol O-acyltransferase 2)
- CPT1B (carnitine palmitoyltransferase 1B)
- MOGAT3 (monoacylglycerol O-acyltransferase 3)
- APOB (apolipoprotein B)
- SLC27A1 (solute carrier family 27 member 1)
- APOA4 (apolipoprotein A4)
- LIPF (lipase F, gastric type)
- APOA1 (apolipoprotein A1)

Link: http://www.hmdb.ca/metabolites/HMDB44377
